Organism: Homo sapiens
Source: Enrichr library Rummagene signatures
Set type: gene sets mined from supplementary tables of open-access papers
Resource: https://rummagene.com/

Labelled up (264):
AAK1, ACVR1, ACVR1B, ACVR2A, ACVR2B, AKT1, AKT2, AKT3, ATM, ATR, AURKA, BCKDK, BMP2K, BMPR1A, BMPR1B, BMPR2, BRAF, BRSK1, BRSK2, BUB1, BUB1B-PAK6, C8orf44-SGK3, CAMK1D, CAMK1G, CAMK2A,
CAMK2B, CAMK2D, CAMK2G, CAMK4, CAMKK1, CAMKK2, CDC42BPA, CDC42BPB, CDC7, CDK1, CDK10, CDK12, CDK13, CDK14, CDK16, CDK17, CDK18, CDK19, CDK2, CDK3, CDK4, CDK5, CDK6, CDK7, CDK8,
CDK9, CDKL1, CDKL5, CHEK1, CHEK2, CHUK, CILK1, CIT, CLK1, CLK2, CLK3, CLK4, CSNK2A1, CSNK2A2, CSNK2A3, DAPK1, DAPK2, DAPK3, DCLK1, DCLK2, DSTYK, DYRK1A, DYRK1B, DYRK2, DYRK3,
DYRK4, EEF2K, EIF2AK1, EIF2AK2, EIF2AK3, EIF2AK4, ERN1, FAM20C, GAK, GCK, GRK1, GRK2, GRK3, GRK4, GRK5, GRK6, GSK3A, GSK3B, HASPIN, HIPK1, HIPK2, HIPK3, HIPK4, HUNK, IKBKB,
IKBKE, IRAK1, IRAK4, LATS1, LATS2, LRRK2, MAK, MAP2K1, MAP2K2, MAP2K5, MAP3K1, MAP3K10, MAP3K11, MAP3K15, MAP3K19, MAP3K2, MAP3K20, MAP3K21, MAP3K3, MAP3K5, MAP3K6, MAP3K9, MAP4K1, MAP4K4, MAP4K5,
MAPK1, MAPK10, MAPK11, MAPK15, MAPK3, MAPK7, MAPK8, MAPK9, MAPKAPK2, MAPKAPK3, MAPKAPK5, MARK1, MARK2, MARK3, MARK4, MASTL, MELK, MINK1, MKNK1, MKNK2, MOK, MOS, MST1, MST1L, MTOR,
MYLK4, MYO3A, MYO3B, NEK1, NEK11, NEK2, NEK3, NEK4, NEK5, NEK6, NEK7, NEK8, NEK9, NIM1K, NLK, NUAK1, NUAK2, OSR1, PAK1, PAK2, PAK3, PAK4, PAK5, PAK6, PASK,
PBK, PDK1, PHKG1, PHKG2, PIM1, PIM2, PIM3, PINK1, PKN1, PKN2, PKN3, PLK1, PLK2, PLK3, PLK4, PRKACA, PRKACB, PRKCA, PRKCB, PRKCD, PRKCE, PRKCG, PRKCI, PRKD1, PRKD2,
PRKD3, PRKDC, PRKG1, PRKG2, PRKX, PRKY, RAF1, RIPK1, RIPK2, RIPK3, RIPK4, ROCK1, ROCK2, RPS6KA2, RPS6KA3, RPS6KA4, RPS6KA5, RPS6KA6, SBK1, SGK1, SGK3, SIK2, SIK3, SLK, SMG1,
SNRK, SRPK1, SRPK2, SRPK3, STK10, STK11, STK24, STK25, STK26, STK3, STK32B, STK32C, STK33, STK38L, TAOK2, TBK1, TGFBR1, TGFBR2, TLK1, TLK2, TNIK, TP53RK, TRPM6, TRPM7, TSSK1A,
TSSK1B, TSSK2, TSSK6, TTBK1, TTBK2, TTK, UHMK1, ULK1, ULK2, VRK1, VRK2, WNK1, WNK3, WNK4

Gene list: PMC10350077-media-4.xlsx-Neuron Phospho Up 500 EnrichR-Term 1
Study: PMC10350077
